# Transaminases (TA)

Organism: Drosophila melanogaster
Source: FlyBase gene groups

Members (15):
- Agxt (Alanine-glyoxylate aminotransferase)
- Bcat (Branched chain amino acid transaminase)
- CG11241 (uncharacterized protein)
- CG11899 (uncharacterized protein)
- CG1640 (uncharacterized protein)
- CG6321 (uncharacterized protein)
- Cisd2 (CDGSH iron sulfur domain 2)
- Gabat (gamma-aminobutyric acid transaminase)
- Gfat1 (Glutamine:fructose-6-phosphate aminotransferase 1)
- Gfat2 (Glutamine:fructose-6-phosphate aminotransferase 2)
- Got1 (Glutamate oxaloacetate transaminase 1)
- Got2 (Glutamate oxaloacetate transaminase 2)
- Kyat (Kynurenine aminotransferase)
- Oat (Ornithine aminotransferase precursor)
- Tat (Tyrosine aminotransferase)

Identifier: FBgg0001123
Parent terms: subgroup of Nitrogenous group transferases (TFTN)
